Disease: combined or isolated pituitary hormone deficiency 1
Species: Xenopus tropicalis
Database: Alliance of Genome Resources disease annotations
Description: A combined pituitary hormone deficiency that has material basis in homozygous, compound heterozygous, or heterozygous mutation in the POU1F1 gene on chromosome 3p11.
Identifier: DOID:0061019
Synonyms: Combined Pituitary Hormone Deficiency 1; combined pituitary hormone deficiency, dominant/recessive; CPHD1
Parent terms: is a autosomal dominant disease; is a autosomal recessive disease; is a Facies; is a Multiple Abnormalities; is a combined pituitary hormone deficiency
Evidence codes: IEA electronic annotation

Associated genes (1):
- pou1f1 (POU class 1 homeobox 1): implicated via orthology, IEA based on POU1F1 (Hsa)
